EPHA1 (EPH receptor A1)
Homo sapiens, KEA3, PIPs library

Content: binding partners predicted by PIPs

Interacting proteins (27):
EFNA1, PSMA7, PSMA4, EPHB2, ITIH3, EPHB1, EFNB2, EFNA2, EFEMP1, EPHB3, EFNA4, EPHA8, EPHA2, F10, EPHA7, EFNB3, EFNA3, MEP1B, EFNB1, EFNA5, MAPK1, PLCG1, CSF1R, EPHB4, NCK2,
EPHA4, EPHA5
